# NONMMUG019272

Organism: Mus musculus
Source: miEAA, NPInter mature

microRNAs (4):
mmu-miR-142a-3p, mmu-miR-320-3p, mmu-miR-376c-3p, mmu-miR-543-3p
